Organism: Rattus norvegicus
Source: miEAA, miRWalk Pathways mature

microRNAs (19):
rno-let-7a-5p rno-miR-146a-5p rno-miR-15a-5p rno-miR-16-5p rno-miR-18a-5p rno-miR-208a-3p rno-miR-221-3p rno-miR-222-3p rno-miR-23b-3p rno-miR-290 rno-miR-29a-3p rno-miR-30a-5p rno-miR-30b-5p rno-miR-30c-5p rno-miR-30d-5p rno-miR-30e-5p rno-miR-322-5p rno-miR-34a-5p rno-miR-384-5p

microRNA set: rno05220 Chronic myeloid leukemia
